Organism: Homo sapiens
Source: Enrichr library Azimuth 2023
Set type: marker genes of a cell type
Resource: https://azimuth.hubmapconsortium.org/

Genes (9):
GAS2L3 OLFML2B RNF152 POSTN NTNG2 KCNMB2 B3GAT2 NR4A2 STK32B

Gene list: Motor Cortex-subclass-Layer 6 Car3+ Glutamatergic Neuron, Intratelencephalon-Projecting
